microRNA set: AMZ1
Species: Homo sapiens
Database: miEAA, miRTarBase mature

microRNAs (18):
hsa-miR-1-3p, hsa-miR-1470, hsa-miR-186-5p, hsa-miR-1910-3p, hsa-miR-324-5p, hsa-miR-4304, hsa-miR-4469, hsa-miR-4514, hsa-miR-4645-5p, hsa-miR-4667-3p, hsa-miR-4673, hsa-miR-4692, hsa-miR-5193, hsa-miR-6511a-5p, hsa-miR-6780a-3p, hsa-miR-6881-3p, hsa-miR-7111-3p, hsa-miR-877-3p
